Organism: Drosophila melanogaster
Source: FlyBase phenotype annotations (phenotypic class, or the anatomical structure affected)

Genes whose perturbation gives this phenotype (1):
- Ubx (Ultrabithorax): Ubx<9.22> PMID:12223408; Ubx<9.22> (anterior) PMID:12223408

Phenotype: aorta primordium
The region of the dorsal vessel primordium that gives rise to the embryonic/larval aorta.
Identifier: FBbt:00005682
Parent terms: is a developing embryonic structure; is a circulatory system primordium; part of dorsal vessel primordium
